Organism: Homo sapiens
Source: miEAA, GO Annotations indirect mature

microRNAs (181):
hsa-miR-6739-5p, hsa-miR-328-5p, hsa-miR-20b-5p, hsa-miR-4770, hsa-miR-4271, hsa-miR-146b-3p, hsa-miR-4436a, hsa-miR-1275, hsa-miR-184, hsa-miR-93-5p, hsa-miR-3145-5p, hsa-miR-1470, hsa-miR-6880-5p, hsa-miR-4691-5p, hsa-miR-6803-5p, hsa-miR-30e-5p, hsa-miR-6856-5p, hsa-miR-3153, hsa-miR-4428, hsa-miR-4458, hsa-miR-30c-5p, hsa-miR-4753-3p, hsa-miR-215-5p, hsa-miR-6769b-5p, hsa-miR-20b-3p,
hsa-miR-5689, hsa-miR-30b-5p, hsa-miR-6836-5p, hsa-let-7b-5p, hsa-miR-3189-3p, hsa-miR-519d-3p, hsa-miR-548o-3p, hsa-miR-519c-3p, hsa-miR-6132, hsa-miR-4726-5p, hsa-miR-6088, hsa-miR-4640-5p, hsa-miR-6079, hsa-miR-3179, hsa-miR-8055, hsa-miR-6875-3p, hsa-miR-448, hsa-miR-6768-5p, hsa-miR-3202, hsa-miR-148a-3p, hsa-miR-3665, hsa-miR-4645-5p, hsa-miR-33a-5p, hsa-miR-26b-5p, hsa-miR-3927-3p,
hsa-miR-6832-5p, hsa-miR-6873-3p, hsa-miR-1323, hsa-miR-4768-5p, hsa-miR-153-3p, hsa-miR-519b-3p, hsa-miR-3614-3p, hsa-miR-3137, hsa-miR-6733-5p, hsa-miR-17-5p, hsa-miR-20a-5p, hsa-miR-5695, hsa-miR-4451, hsa-miR-363-5p, hsa-miR-7109-5p, hsa-miR-6831-5p, hsa-miR-6730-5p, hsa-miR-3916, hsa-miR-152-3p, hsa-miR-30a-3p, hsa-miR-642b-3p, hsa-miR-4725-3p, hsa-miR-6833-3p, hsa-miR-6751-5p, hsa-let-7g-5p,
hsa-miR-211-5p, hsa-miR-6758-5p, hsa-miR-30d-3p, hsa-miR-6859-5p, hsa-miR-124-3p, hsa-miR-130b-3p, hsa-miR-5003-5p, hsa-miR-24-3p, hsa-miR-1972, hsa-miR-155-5p, hsa-miR-6895-5p, hsa-miR-6809-3p, hsa-miR-335-5p, hsa-miR-3122, hsa-miR-92a-3p, hsa-miR-6745, hsa-miR-625-5p, hsa-miR-377-3p, hsa-miR-6795-5p, hsa-miR-6794-5p, hsa-miR-4639-3p, hsa-miR-4665-5p, hsa-miR-130b-5p, hsa-miR-148b-3p, hsa-miR-5196-5p,
hsa-miR-4643, hsa-miR-5007-5p, hsa-miR-32-5p, hsa-miR-642a-3p, hsa-miR-5571-5p, hsa-miR-200c-3p, hsa-miR-4673, hsa-miR-6812-3p, hsa-miR-29b-3p, hsa-miR-4500, hsa-miR-4747-5p, hsa-miR-6769a-5p, hsa-miR-6832-3p, hsa-miR-4469, hsa-miR-92b-3p, hsa-miR-192-5p, hsa-miR-6818-5p, hsa-miR-98-5p, hsa-miR-1909-3p, hsa-miR-30d-5p, hsa-miR-30a-5p, hsa-miR-4685-3p, hsa-let-7i-5p, hsa-miR-129-5p, hsa-miR-425-5p,
hsa-miR-6867-5p, hsa-miR-2110, hsa-miR-6780b-5p, hsa-miR-4717-3p, hsa-miR-3689d, hsa-miR-6887-5p, hsa-miR-4533, hsa-miR-5681a, hsa-miR-1-3p, hsa-miR-491-5p, hsa-miR-342-3p, hsa-miR-212-5p, hsa-miR-541-3p, hsa-miR-4716-3p, hsa-miR-526b-3p, hsa-miR-603, hsa-miR-8485, hsa-miR-331-3p, hsa-let-7a-5p, hsa-miR-5000-3p, hsa-miR-486-3p, hsa-miR-4672, hsa-miR-204-5p, hsa-let-7f-5p, hsa-miR-6851-5p,
hsa-let-7d-5p, hsa-miR-561-5p, hsa-miR-4667-3p, hsa-miR-6749-3p, hsa-let-7c-5p, hsa-miR-30e-3p, hsa-miR-106b-5p, hsa-miR-4287, hsa-miR-6817-3p, hsa-miR-6885-5p, hsa-miR-143-3p, hsa-miR-6830-5p, hsa-miR-6769a-3p, hsa-miR-942-3p, hsa-miR-657, hsa-miR-106a-5p, hsa-let-7e-5p, hsa-miR-3157-5p, hsa-miR-615-5p, hsa-miR-1257, hsa-miR-3125, hsa-miR-6792-3p, hsa-miR-7110-3p, hsa-miR-6849-3p, hsa-miR-6732-5p,
hsa-miR-7847-3p, hsa-miR-5692a, hsa-miR-488-3p, hsa-miR-6722-3p, hsa-miR-519a-3p, hsa-miR-654-5p

microRNA set: superoxide-generating NADPH oxidase activator activity (GO:0016176)
